Gene set: hsa-miR-1276
Species: Homo sapiens
Database: Harmonizome dataset TargetScan Predicted Conserved microRNA Targets
Description: microRNA 1276. microRNAs (miRNAs) are short (20-24 nt) non-coding RNAs that are involved in post-transcriptional regulation of gene expression in multicellular organisms by affecting both the stability and translation of mRNAs. miRNAs are transcribed by RNA polymerase II as part of capped and polyadenylated primary transcripts (pri-miRNAs) that can be either protein-coding or non-coding. The primary transcript is cleaved by the Drosha ribonuclease III enzyme to produce an approximately 70-nt stem-loop precursor miRNA (pre-miRNA), which is further cleaved by the cytoplasmic Dicer ribonuclease to generate the mature miRNA and antisense miRNA star (miRNA*) products. The mature miRNA is incorporated into a RNA-induced silencing complex (RISC), which recognizes target mRNAs through imperfect base pairing with the miRNA and most commonly results in translational inhibition or destabilization of the target mRNA. The RefSeq represents the predicted microRNA stem-loop. [provided by RefSeq, Sep 2009] (NCBI Entrez Gene Database, 100302121)
Link: http://www.targetscan.org/cgi-bin/targetscan/vert_70/targetscan.cgi?mirg=hsa-miR-1276
Set type: microRNA
Association: target gene-microRNA associations predicted using conserved miRNA seed sequences
Measurement: association by computational motif search

Genes (341):
SLC25A30, HPN, DDX5, RAPSN, FBRSL1, CEP63, SEMA6A, RHEX, SYT1, KCNQ3, PNISR, RMC1, CARF, NAALAD2, NMB, SYBU, IRF2BP1, DPY19L3, DOK4, COG5, PRKG1, PHYH, ZSWIM3, GDAP2, GADL1,
PALM2AKAP2, IRF8, SLC25A23, SIAE, PPP2R5C, CASD1, JMY, STK39, ADCY9, CTNND2, TRNP1, LRRC7, CERS5, MS4A4A, LRP1B, IMPACT, MAK16, PGGT1B, LGI2, AHCYL1, CASZ1, KMT5B, MARK1, SRSF5, SINHCAF,
GPBP1, TADA2B, TOP2B, THRB, PTPN9, PRKRA, ENTPD3, LPIN2, RBM39, CDK19, PTP4A1, TNFAIP3, MORF4L2, TOR1AIP1, PSMB2, CACNA1I, SPAG9, ST8SIA3, TMEM184B, LAMTOR3, LMO4, TSHZ2, ANP32E, GRID1, IQSEC1,
ZNF280C, SCN11A, PRRC2B, CPT1A, DTX1, FNIP2, GSTM3, GRIN3A, KCNC4, PTPRM, ZNF362, GABRR1, CHDH, SERPINF2, PTPRD, GLCE, RYBP, CD5, SYNE2, TMEM158, H2BC5, STARD3NL, RELA, MAP1A, PLPPR5,
H2BC7, H3C8, H3C12, H2AC20, PPAT, BCL2L1, BCLAF3, LHX3, H1-6, H2AC21, CELF4, YWHAB, H2BC4, PTPN23, H3C15, H3C14, NUDT10, ERP27, DLX1, H2BC8, H2BC1, H1-1, H2BC21, GRIA1, KPNB1,
H3C2, H2AC1, CALM3, H1-2, H3-4, ME2, H2AC17, H3C4, H2BC17, GNAZ, MAP2K4, H2AC7, H2AC13, H2AC14, RAB3B, SMAD3, PHKB, H3C13, RIT1, H2BC3, OTOR, OTP, H2AC12, C1QTNF1, GPR39,
ADIPOR2, H2BC18, SSH1, H2BC13, KLLN, MECOM, PATZ1, H3C3, H3C10, H3C1, H3C7, PHTF2, H3C11, MAPRE2, H2AC16, ATRX, H1-4, H2AC18, H2AC8, H2AC19, HNRNPD, CDC27, GPATCH8, PHF23, H2AC6,
ATAD2B, LFNG, H2BC11, TRPM7, H2AC25, H2AC4, ZNRF3, GOT1, H1-5, H2BC26, VPS13D, H2BC15, COQ10B, H2BC14, BRD2, NDUFB5, PPM1E, WNT11, FAM120C, ZFP91, TRABD2B, H1-3, BACE1, KLHL9, ANKRD12,
GAPVD1, NFATC4, ATP1A3, JAK1, H2AC11, SAR1A, ARHGEF12, NLK, NRP2, TENM1, MIDEAS, GABPA, TRIM23, CWC25, ATP1B4, C17orf75, HCAR1, RNF139, RIMBP2, KLHL15, CHST3, POM121, POM121C, UBASH3B, WDR44,
APC, SNX29, KCNK1, TTLL5, EGFL8, ZFTA, EPHA7, TMEM132D, SEZ6L, HNRNPC, NYAP1, ID2, CLCN5, TMEM178A, UQCRB, TEAD1, SLIT1, RBM25, EN2, UBN2, WIPF2, RPGRIP1L, C21orf91, FAM222B, CD44,
SPCS3, SLC25A27, ZMYM2, TUBB4B, BEND3, LRATD2, NALF2, CTNND1, ZBTB47, CCSER2, ZNF516, CNR1, ZNF70, SOX9, NMT1, CALM1, ACVR2B, BTBD9, ZNF652, ADRA1D, TGFB2, SLC9A6, TAL1, NFASC, CPEB4,
ATP2B3, C11orf87, CCDC120, UNC5D, PTPRU, TBC1D30, ULK2, LEP, KPNA3, CBX5, ZNF212, SORL1, DUSP9, HEYL, SNX21, RASAL2, DIP2C, F11R, FEM1C, SGO1, NUFIP2, PHC3, NSD1, SELENOT, ONECUT2,
PCDH11Y, CEP41, PCDH19, ITGB8, ARK2C, ZNF831, SELENOI, NR1D2, ZBTB41, KPNA6, DNAJC3, KCNJ12, SOX4, AFF4, DPY19L1, RNF24, DRP2, OSTM1, C3orf70, STRBP, UVRAG, PRTG, RORA, TET3, TLK1,
SCAI, RAB22A, KPNA4, CPM, KLF12, ADARB2, ZC3H12B, MED22, PLEKHA6, SRCIN1, C5orf24, EHF, LPP, ORC4, CALU, PTGR3
